# KLF5 (KLF transcription factor 5)

Organism: Homo sapiens
Source: ChEA3, GTEx co-expression library
Content: the 300 genes whose expression follows the factor's most closely across GTEx samples

Co-expressed genes (300):
NIPAL1, LAD1, JUP, SACK1B, ESRP1, PKP3, IRF6, GPR87, RAPGEFL1, ZNF750, PTK6, CWH43, CAPNS2, TRIM29, EVPL, NECTIN4, TP63, RAB25, INAVA, CBLC, VAV3, DSC3, PERP, BNIPL, SERPINB5,
GRHL1, CDCP1, SACK1C, LYPD3, GGT6, CERS3, GLTP, C19orf33, GJB5, SACK1H, SDC1, PGLYRP3, CARD14, PLEKHN1, GRHL2, KLK11, C6orf132, STAP2, IL20RB, TFAP2A, SPINT1, IGSF3, RAB38, TMEM79, CCDC120,
ALDH3B2, RARG, HES2, IL18, RHOV, EPHX3, DSP, PKP1, PROM2, SCEL, SDR42E1, REEP4, SACK1G, STK24, ADGRF4, TUFT1, SULT2B1, IPPK, RHBDL2, IQANK1, BICD2, GJB3, ZBTB7C, PARD6G, TFAP2C,
NCCRP1, TACSTD2, SPPL3, ARHGEF5, NECTIN1, MAL2, GRHL3, KRT5, PPP1R13L, RDH13, GSDMC, TMEM254, MAPK13, LY6D, RELCH, CLCA2, IL36R, COL17A1, DEGS2, TINCR, CDC42BPG, KDF1, DAPL1, FOXN1, POF1B,
KLF3, SLC39A2, RAB11A, ETV3, EPHB3, EXPH5, CRYBG2, ZDHHC5, EFNA4, RDH12, SFN, KLK8, KLK7, TP53AIP1, FERMT1, FAM135A, KLC3, ZNF440, CHMP4C, ZBTB7B, SOX15, TMEM184A, PHLDB3, SH2D3A, RCC2,
SGPL1, EIF6, TMEM154, RASSF10, CRYBG1, TLCD3A, MIR205HG, TPRG1, TET3, LINC00640, EPHA1, NMU, SBSN, PGLYRP4, CXADR, CRB3, CAPN1, WNT7B, GIPC1, TMEM40, KRT80, NDFIP2, PRRG4, SDR9C7, DGKA,
AQP3, CLTB, ARF6, ELL3, SDR16C5, SLURP1, HNRNPA1P33, ANKRD35, CTNNBIP1, EPS8L1, SLC35F2, NIPAL4, ZDHHC13, ESRP2, HMGCR, SOWAHC, KLF4, PLA2G4F, MYO5B, ADGRF2P, TTC22, CAMSAP3, EFNA3, RNF225, ARHGEF35,
TMPRSS13, SLC10A6, SACK1F, DSG1, LINC02560, TGM5, HOPX, IVL, LINC00511, PLA2G3, RAB14, ZNF57, PPL, GALNT1, LTB4R2, SH3GL1, OVOL1, CA12, MARK2, MYCL, SDCBP2, F2RL1, POU2F3, RNF39, GPR157,
ARHGEF19, LGALS7, IL36RN, SLC61A1, EDAR, SEMA3F, SCRIB, CDHR1, IRX4, LINC00958, MINK1, HR, HS3ST6, CELSR1, CENPP, ABCA12, RAB27B, CDH1, TMPRSS11F, CLDN1, IL17RE, ARHGAP32, ERBB2, RAET1E, VANGL2,
CYP4F22, GRB7, ACVR2A, KCNK7, SMAGP, CTNND1, PTPRF, S100A14, MPZL3, RNF43, AMMECR1, KRT10, CDS1, ANO9, DSC1, TMEM134, CD1A, DMKN, KRT1, IL20RA, TTLL12, MAB21L4, OVOL2, WNT4, NIPAL2,
ACVR1B, GID8, RPS6KB2, DEGS1, SGPP2, SRD5A1, ALS2CL, KRT14, PLA2G4E, PTPN13, SYT8, MLIP-IT1, PGAP2, CPA4, EVPLL, LGALSL, GAN, BAIAP2, LINC02178, CLEC2A, ACER1, FAABTP, MST1R, TOP6BL, LIPM,
CHP2, LRRC1, AADACL2, SLC27A4, TMEM45A, STX19, DENND2C, C1orf116, IFFO2, AHNAK2, GATA3, LTB4R, TECR, LIPK, PLD2, NMRAL2P, RIPK4, S100A16, CD207, FAM110A, WFDC21P, OVOL1-AS1, KLF8, ATP6V1C2, SPTSSB
